incomplete, unequal mitotic sister chromatid segregation, with smeared DNA
Schizosaccharomyces pombe, PomBase single-locus phenotype annotations

A cellular process phenotype in which mitotic sister chromatid segregation stops before completing separation of chromosomes, and DNA becomes spread into an indistinct mass along much of the length of the mitotic spindle.

Identifier: FYPO:0001272
Synonyms: incomplete, unequal mitotic sister chromatid segregation, with smeared DNA during vegetative growth
Parent terms: is a incomplete, unequal mitotic sister chromatid segregation

Genes whose perturbation gives this phenotype (4):
- alp21 (tubulin-specific chaperone cofactor E): alp21delta (deletion, microscopy) PMID:10341216
- cbp1 (ARS-binding protein Cbp1): cbp1delta (deletion, microscopy) PMID:9024682
- cut3 (condensin complex SMC subunit Smc4): cut3-477 (amino_acid_mutation, Not assayed or wild type, microscopy) PMID:7957061
- spc7 (outer kinetochore KNL network protein, KNL-1 family member, blinkin, Spc7): spc7-23 (nucleotide_mutation, Not assayed or wild type, microscopy) PMID:17442892
